Organism: Mus musculus
Source: Rat Genome Database disease ontology annotations
Evidence codes: IAGP association of genotype and phenotype; ISO sequence orthology

Genes annotated directly (1):
- Jup (junction plakoglobin): IAGP from MouseDO; ISO from CTD; ISO from OMIM; 1 more

Disease: arrhythmogenic right ventricular dysplasia 12
An arrhythmogenic right ventricular dysplasia that has material basis in heterozygous mutation in the gene encoding junction plakoglobin (JUP) on chromosome 17q21.
Identifier: DOID:0110083
Synonyms: arrhythmogenic right ventricular cardiomyopathy 12; ARVC12; ARVD12; familial arrhythmogenic right ventricular dysplasia 12
Parent terms: is a arrhythmogenic right ventricular cardiomyopathy; is a autosomal dominant disease
